Q cell(WBbt:0008598)
Caenorhabditis elegans, WormEnrichr library Anatomic Associations WormBase 2018

Set type: genes associated with an anatomical structure

Genes (28):
- pop-1 (Protein pop-1)
- ect-2 (Protein ECT2)
- lin-26 (Transcription factor lin-26)
- pry-1 (Axin-like protein pry-1)
- mom-5 (Protein mom-5)
- mab-5 (Homeobox protein mab-5)
- unc-40 (Netrin receptor unc-40)
- lin-39 (Homeobox protein lin-39)
- mig-2 (Ras-related C3 botulinum toxin substrate 1;Signal recognition particle protein)
- dpy-19 (C-mannosyltransferase dpy-19)
- cam-1 (Tyrosine-protein kinase receptor cam-1)
- lin-32 (Protein lin-32)
- cki-1 (Cyclin-dependent kinase inhibitor 1)
- egl-46 (Transcription factor egl-46)
- arx-2 (Actin-related protein 2)
- mig-21 (Abnormal cell migration protein 21)
- mig-15 (Serine/threonine-protein kinase mig-15)
- ani-1 (Anillin-like protein 1)
- wsp-1 (CRIB domain-containing protein)
- lin-14 (Protein lin-14)
- ceh-13 (Homeobox protein ceh-13)
- pig-1 (Maternal embryonic leucine zipper kinase)
- toe-2 (Target of ERK kinase mpk-1)
- vab-15 (Homeobox protein vab-15)
- ceh-20 (Homeobox protein ceh-20)
- hlh-2 (Helix-loop-helix protein hlh-2)
- cor-1 (Coronin-like protein cor-1)
- unc-73 (CRAL-TRIO domain-containing protein;DH domain-containing protein;Rho guanine nucleotide exchange factor 26;Triple functional domain protein)
